Organism: Homo sapiens
Source: Harmonizome dataset CTD Gene-Disease Associations
Set type: disease
Association: gene-disease associations by manual literature curation
Measurement: association by literature curation

Genes (536):
CRH, FOS, CASP3, TNF, IL6, BCL2, IL1B, REN, MAPK3, MAPK1, EDN1, BAX, FAS, RELA, VEGFA, TGFB1, SOD2, PTGS2, SLC22A2, CYP1A2, CAT, NOS2, IL10, JUN, ABCB1,
AGT, CYP3A4, CALCA, EGR1, CXCL8, MMP2, CASP8, AKT1, BCL2L1, MMP9, BDNF, TP53, HMOX1, CCL2, NPPA, IFNG, IL1A, SLC22A3, CCND1, PARP1, NFKB1, CLU, STAT3, GSTP1, CDKN1A,
KCNH2, CDKN1B, NPY, TAC1, MAP2K1, MYC, NOS3, SOD1, TIMP1, CASP9, CYP2D6, NPPB, FASLG, ICAM1, SLC22A1, VCAM1, LPL, EGFR, LEP, NFKBIA, FGF2, MAPK14, CYP1A1, NR3C1, CYP2C9,
DUSP1, TNFSF10, EIF4EBP1, CXCL1, NGF, SPP1, JUNB, PENK, PRKCD, DDIT3, COL1A1, ABCC4, RGS4, IL4, OXT, CTNNB1, SERPINE1, MAPK8, AVP, IL2, BTG2, PLAT, ABCC3, MPO, ABCB11,
FN1, CREB1, RB1, GFAP, POMC, CKB, TH, NR1I2, ADRB2, SLC29A1, CCND3, SELL, MAOA, MYL9, GAST, EGF, PRL, NUPR1, SLC2A1, PLCB1, CDK2, IGF1, LCN2, GDF15, G6PD,
ATF3, ALB, GJA1, HSPA5, VIM, PPARG, MMP3, ATP2A2, BNIP3, XIAP, ABCC1, TNFRSF10B, ALDH1A1, ODC1, CYCS, TNNI3, ADRB1, TYMS, CDH1, HIF1A, CFLAR, KLF4, CCN1, G0S2, CASP7,
NOX4, CNR1, MMP13, GNAS, PPARA, CTSL, CCNB1, PRKCZ, BNIP3L, ABCC2, ADORA1, ADRB3, INS, LGALS3, GSTM1, CAMK2A, PRKCE, PKM, UCHL1, ABCG2, GSK3B, MYH7, NOS1, SCD, DUSP6,
SLC22A5, CCNE1, BCL2L11, BIRC5, COMT, CD151, KRT8, GADD45A, ADORA2A, GCG, PRKCA, TNFRSF1A, CEACAM1, PPP1R15A, EDNRB, TGFB2, NRP1, MMP1, SGK1, GAPDH, PTEN, CXCR4, F3, CYP2C19, GSK3A,
FOSB, ATF4, ID2, CDK5, GPX1, CYP2C8, CAV1, MCL1, CEBPB, TRIM2, SRGN, GAL, PCNA, EGR2, CD44, DDIT4, TK2, TIMP2, COX5A, STC2, AKT2, CYP1B1, PLCG1, CP, TGFBR2,
HSPA1A, RGS2, PLA2G4A, SAT1, F2, PRKCB, MAOB, S100A8, ADK, ITGB1, PHGDH, HADH, EPO, THBS1, PTK2, NQO1, APEX1, RAF1, BID, PTGS1, CALB1, ASIC2, CCL3, ADRA1B, MAP2K2,
SERPINB2, DHCR24, TSPO, ATP1A1, DIABLO, S100A4, SLC22A4, IL12B, COL3A1, PDE4B, NEFH, CSF2, HOMER1, INSIG1, IL1RN, CCN2, CYP2E1, UGT1A1, TOP2A, FKBP1B, NCF1, SNCA, GABRG2, EGLN3, REL,
VCAN, E2F1, RRAS, IL12A, TAGLN3, CDKN1C, CDK1, CTSB, CYB5A, HMGCS1, HRAS, POU5F1, SLC2A3, TK1, SLC16A1, ACTB, CD40LG, ACTA1, TAGLN, C3, NDUFV2, TYMP, FDFT1, FBN1, GATA4,
ASL, OPRL1, TFAP2A, DHFR, MDM2, CTSD, PRDX2, FOSL1, IGFBP5, NR0B2, CDK4, EFNA1, FASN, EDNRA, JUND, S100A10, ASS1, CASP1, SLC1A1, COL4A2, ARC, PLAU, CAPN2, TAT, MME,
GABRA1, SLC22A7, ADRA2A, DPYSL2, CHRNA4, NR4A1, FOSL2, CDC25A, TIMP3, DCXR, EZR, TRPV1, CYBA, BIRC3, CYBB, RAC1, DRD2, CCNG1, CX3CL1, ADRA1D, SRC, BIRC2, GAP43, SLC6A3, ATP1B1,
ENO2, CYP3A5, DLST, NFE2L2, RRM2, ARRB2, FADD, GUCY1B1, SERPINA3, AOC1, TMEM97, NINJ1, SLC16A3, GSR, UNG, GRIA2, COL5A2, WIPI1, CFTR, MFN2, SCG2, HTR3A, CD36, IGFBP2, APP,
H2AX, SULT1A1, DRD1, BAK1, ANGPT1, BAD, REV3L, SLC6A4, CSNK2A1, APOE, CREM, GAD1, E2F5, STAT6, XDH, ALDOA, AXL, IKBKB, NFATC4, GPM6A, RELN, GRIA3, XBP1, ARG2, UGT1A8,
TFRC, ERBB2, TRIB3, DPYD, HPGD, IGFBP1, MAPT, HMGA1, PPARGC1A, CPT1A, UGT1A6, CXCL2, PLP1, ECI1, FGFR1, COCH, PAK2, NUDT4, CCNE2, CASP4, EGR3, LAMC2, FABP4, ACE, CASP12,
VCL, SYN2, OAS1, AKR1C3, SLC22A6, SLC6A2, RPS6KB1, AKAP12, HSPB1, ADRA2C, PPP3CA, SLC31A1, COL1A2, FOLR1, PKP2, PPM1B, KLF6, ISG15, S100A9, PCOLCE, LMO7, COL18A1, ACTA2, CREBBP, CES2,
SST, NFATC3, TCF4, NEDD9, HDC, CASP2, CTTN, CEBPD, TCF7L2, ELK1, CALR, ABCC6, MAPK13, EIF3A, CD4, TACR1, LDHA, TNFAIP3, EMP1, E2F3, MXI1, STMN1, BDKRB2, MMP7, HTR1A,
MKNK2, LDLR, CD9, APAF1, BBC3, RHOA, IGFBP4, ACAA2, ACSL6, ETFB, KNG1, STAT5B, TGFA, DKK1, PPP1R1B, TERT, CKS2, CACNA1C, RBPMS, NIBAN1, ARL6IP5, COX5B, ILK, SHMT1, SPON1,
ASNS, TXN, GSTO1, IER3, HSPA8, ECH1, VDAC1, IRS1, ANGPTL4, BGN, BDH1, PDYN, SCNN1A, PSAT1, ANXA1, CCNB2, PVALB, IRF9, ADORA3, EPOR, JAK1, IL18, EFNB3, CAMK4, TMSB4X,
PIK3CA, KRT19, ACO2, TLR4, RYR2, E2F2, TPI1, ARPP21, STAT1, ME1, DDC

Gene set: Chest Pain
An unpleasant sensation characterized by physical discomfort (such as pricking, throbbing, or aching) localized to the chest. (Human Phenotype Ontology, HP_0100749)
Link: http://ctdbase.org/detail.go?type=disease&acc=MESH:D002637
